Organism: Homo sapiens
Source: Gene Ontology annotations
Aspect: molecular function
Evidence codes: IMP mutant phenotype

Genes annotated directly (1):
- TRPV4 (transient receptor potential cation channel subfamily V member 4): enables, IMP (occurs in endothelial cell of umbilical vein) PMID:23136043

GO term: stretch-activated, monoatomic cation-selective, calcium channel activity
Enables the transmembrane transfer of a calcium ion by a channel that opens in response to a mechanical stress in the form of stretching.
Identifier: GO:0015275
Parent terms: is a calcium channel activity; is a mechanosensitive monoatomic cation channel activity
